# chr19 12920320 12940540

Organism: Homo sapiens
Source: miEAA, miRBase Cluster precursor

microRNAs (2):
hsa-mir-6515 hsa-mir-5695
